# Immunodeficiency

Organism: Homo sapiens
Source: Human Phenotype Ontology gene annotations

Failure of the immune system to protect the body adequately from infection, due to the absence or insufficiency of some component process or substance.

Genes with this phenotype in their diseases (174):
- RBCK1: polyglucosan body myopathy 1 with or without immunodeficiency (OMIM:615895)
- TNFRSF1B: Sézary syndrome (ORPHA:3162, frequent)
- SLC46A1: Hereditary folate malabsorption (ORPHA:90045, occasional)
- TRAF3: Herpes simplex virus encephalitis (ORPHA:1930, occasional)
- IFNGR2: immunodeficiency 28 (OMIM:614889)
- IFNGR1 (interferon gamma receptor 1): autosomal dominant mendelian susceptibility to mycobacterial diseases due to partial IFNgammaR1 deficiency (OMIM:615978)
- NCF2: granulomatous disease, chronic, autosomal recessive, cytochrome b-positive, type 2 (OMIM:233710)
- ATRX: Cushing disease (ORPHA:96253, frequent); Alpha-thalassemia-myelodysplastic syndrome (ORPHA:231401, occasional)
- STK4: combined immunodeficiency due to STK4 deficiency (OMIM:614868, 3/3)
- ARVCF: 22q11.2 deletion syndrome (ORPHA:567, very frequent)
- LETM1: Wolf-Hirschhorn syndrome (OMIM:194190, 69%)
- CUBN: Imerslund-Gräsbeck syndrome (ORPHA:35858, very rare)
- SBDS: Shwachman-Diamond syndrome (ORPHA:811, very rare)
- SKIC3 (SKI3 subunit of superkiller complex): Trichohepatoenteric syndrome (ORPHA:84064, very frequent)
- SLC19A1: immunodeficiency 114 (OMIM:620603, 4/4)
- CD79A: Autosomal non-syndromic agammaglobulinemia (ORPHA:33110, very frequent)
- TP53: Cushing disease (ORPHA:96253, frequent)
- CD3E: immunodeficiency 18 (OMIM:615615, 3/3)
- RNU6ATAC: Mendez-Johnson immunoneurologic syndrome (OMIM:621585, 1/2)
- PI4KA: Combined immunodeficiency-multiple intestinal atresia (ORPHA:436252, frequent); Gastrointestinal Defects and Immunodeficiency Syndrome 2 (OMIM:619708)
- SP110: hepatic veno-occlusive disease-immunodeficiency syndrome (OMIM:235550)
- EPG5 (ectopic P-granules 5 autophagy tethering factor): Vici syndrome (OMIM:242840)
- MBTPS2: Ichthyosis follicularis-alopecia-photophobia syndrome (ORPHA:2273, frequent)
- NSD2: Wolf-Hirschhorn syndrome (OMIM:194190, 69%)
- MAGT1: X-linked immunodeficiency with magnesium defect, Epstein-Barr virus infection and neoplasia (OMIM:300853)
- ACTB (actin beta): Developmental malformations-deafness-dystonia syndrome (ORPHA:79107, very frequent)
- TERC: Hoyeraal-Hreidarsson syndrome (ORPHA:3322, very frequent)
- RTEL1: Hoyeraal-Hreidarsson syndrome (ORPHA:3322, very frequent); dyskeratosis congenita, autosomal recessive 5 (OMIM:615190)
- AP3D1: Hermansky-Pudlak syndrome 10 (OMIM:617050, 1/1)
- CD40 (CD40 molecule): hyper-IgM syndrome type 3 (OMIM:606843)
- CORO1A: severe combined immunodeficiency due to CORO1A deficiency (OMIM:615401, 1/1)
- MALT1: combined immunodeficiency due to MALT1 deficiency (OMIM:615468, 2/2)
- MEIS2: Cleft palate-congenital heart defect-intellectual disability syndrome due to 15q14 microdeletion (ORPHA:261190, occasional)
- FCGR3A (Fc gamma receptor IIIa): autosomal recessive primary immunodeficiency with defective spontaneous natural killer cell cytotoxicity (OMIM:615707)
- CD40LG: hyper-IgM syndrome type 1 (OMIM:308230)
- BRAF (B-Raf proto-oncogene, serine/threonine kinase): Cushing disease (ORPHA:96253, frequent)
- CCDC47: trichohepatoneurodevelopmental syndrome (OMIM:618268, 2/4)
- STAT1: autoimmune enteropathy and endocrinopathy - susceptibility to chronic infections syndrome (OMIM:614162, 5/5); STAT1-related autoimmune enteropathy and endocrinopathy-susceptibility to chronic infections syndrome (ORPHA:391487, frequent); Mendelian susceptibility to mycobacterial diseases due to partial STAT1 deficiency (OMIM:614892)
- ZNF699: DEGCAGS syndrome (OMIM:619488, 2/13)
- COMT: 22q11.2 deletion syndrome (ORPHA:567, very frequent)
- TCF3: Autosomal non-syndromic agammaglobulinemia (ORPHA:33110, very frequent)
- LMNB2: Acquired partial lipodystrophy (ORPHA:79087, occasional)
- TOP2B: B-cell immunodeficiency, distal limb anomalies, and urogenital malformations (OMIM:609296, 1/2)
- SEC24C: 22q11.2 deletion syndrome (ORPHA:567, very frequent)
- AGL: Glycogen storage disease due to glycogen debranching enzyme deficiency (ORPHA:366, very frequent)
- MYC: Burkitt lymphoma (OMIM:113970)
- CTLA4: autoimmune lymphoproliferative syndrome due to CTLA4 haploinsufficiency (OMIM:616100); Sézary syndrome (ORPHA:3162, frequent)
- TINF2 (TERF1 interacting nuclear factor 2): Hoyeraal-Hreidarsson syndrome (ORPHA:3322, very frequent)
- TYK2: immunodeficiency 35 (OMIM:611521)
- NR3C1: Cushing disease (ORPHA:96253, frequent)
- RAC2: Infantile LAD-like disease due to RAC2 deficiency (ORPHA:183707, very frequent)
- CARD9: predisposition to invasive fungal disease due to CARD9 deficiency (OMIM:212050)
- CDC42: Takenouchi-Kosaki syndrome (OMIM:616737); Takenouchi-Kosaki syndrome (ORPHA:487796, occasional)
- PIK3R1: immunodeficiency 36 with lymphoproliferation (OMIM:616005); Autosomal non-syndromic agammaglobulinemia (ORPHA:33110, very frequent)
- HYOU1: granulocytopenia with immunoglobulin abnormality (OMIM:233600, 1/1)
- SPI1 (Spi-1 proto-oncogene): Autosomal non-syndromic agammaglobulinemia (ORPHA:33110, very frequent)
- IGHM: Autosomal non-syndromic agammaglobulinemia (ORPHA:33110, very frequent)
- CYBA: granulomatous disease, chronic, autosomal recessive, cytochrome b-negative (OMIM:233690)
- LRBA: combined immunodeficiency due to LRBA deficiency (OMIM:614700)
- DCLRE1B: dyskeratosis congenita, autosomal recessive 8 (OMIM:620133, 3/3)
- GUK1: mitochondrial DNA depletion syndrome-21 (OMIM:621071, 2/2)
- NHEJ1: Cernunnos-XLF deficiency (ORPHA:169079, occasional); Cernunnos-XLF deficiency (OMIM:611291, 1/1)
- LIG4: LIG4 syndrome (ORPHA:99812, very frequent)
- AMN: Imerslund-Gräsbeck syndrome (ORPHA:35858, very rare)
- ACD: Hoyeraal-Hreidarsson syndrome (ORPHA:3322, very frequent)
- MMUT: Vitamin B12-unresponsive methylmalonic acidemia type mut- (ORPHA:79312, frequent)
- RAB27A: Griscelli syndrome type 2 (ORPHA:79477, very frequent)
- ALG1: ALG1-CDG (ORPHA:79327, occasional)
- ANTXR2: Infantile systemic hyalinosis (ORPHA:2176, very frequent)
- OTULIN: immunodeficiency 107 (OMIM:619986)
- DPP9: hatipoglu immunodeficiency syndrome (OMIM:620331, 4/4)
- MYD88: Transient predisposition to invasive pyogenic bacterial infection (ORPHA:70592, very frequent)
- CTPS1: combined immunodeficiency due to CTPS1 deficiency (OMIM:615897)
- EFL1: Shwachman-Diamond syndrome (ORPHA:811, very rare)
- ADA2: deficiency of adenosine deaminase 2 (OMIM:615688, 7/15)
- TERT: Hoyeraal-Hreidarsson syndrome (ORPHA:3322, very frequent)
- ZBTB24: ICF syndrome (ORPHA:2268, very frequent); immunodeficiency-centromeric instability-facial anomalies syndrome 2 (OMIM:614069)
- HIRA: 22q11.2 deletion syndrome (ORPHA:567, very frequent)
- DNMT3B: ICF syndrome (ORPHA:2268, very frequent); immunodeficiency-centromeric instability-facial anomalies syndrome 1 (OMIM:242860)
- TTC7A: Combined immunodeficiency-multiple intestinal atresia (ORPHA:436252, frequent)
- PIK3CD: Autosomal non-syndromic agammaglobulinemia (ORPHA:33110, very frequent); immunodeficiency 14 (OMIM:615513)
- ITPR3: immunodeficiency 133 (OMIM:621254, 1/1)
- IKBKG: immunodeficiency 33 (OMIM:300636, 1/1); ectodermal dysplasia and immunodeficiency 1 (OMIM:300291)
- UNC119: idiopathic CD4 lymphocytopenia (OMIM:615518)
- CPLX1: Wolf-Hirschhorn syndrome (OMIM:194190, 69%)
- IL12RB1: Mendelian susceptibility to mycobacterial diseases due to complete IL12RB1 deficiency (ORPHA:319552, very frequent); Mendelian susceptibility to mycobacterial diseases due to complete IL12RB1 deficiency (OMIM:614891)
- PGM3: immunodeficiency 23 (OMIM:615816)
- GP1BB: 22q11.2 deletion syndrome (ORPHA:567, very frequent)
- XIAP: X-linked lymphoproliferative disease due to XIAP deficiency (ORPHA:538934, very frequent); X-linked lymphoproliferative disease due to XIAP deficiency (OMIM:300635); X-linked lymphoproliferative disease due to SH2D1A deficiency (OMIM:308240)
- CD247: immunodeficiency 25 (OMIM:610163)
- UNG: hyper-IgM syndrome type 5 (OMIM:608106)
- IVNS1ABP (influenza virus NS1A binding protein): immunodeficiency 70 (OMIM:618969)
- CD3G: combined immunodeficiency due to CD3gamma deficiency (OMIM:615607)
- AFG2A (AAA ATPase AFG2A): microcephaly-intellectual disability-sensorineural hearing loss-epilepsy-abnormal muscle tone syndrome (OMIM:616577, 4/12); Microcephaly-intellectual disability-sensorineural hearing loss-epilepsy-abnormal muscle tone syndrome (ORPHA:457351, occasional)
- WHCR: Wolf-Hirschhorn syndrome (OMIM:194190, 69%)
- MAN2B2: Congenital disorder of glycosylation, type 1EE (OMIM:621140, 1/1)
- DKC1: dyskeratosis congenita, X-linked (OMIM:305000); Hoyeraal-Hreidarsson syndrome (ORPHA:3322, very frequent)
- HELLS: ICF syndrome (ORPHA:2268, very frequent)
- LCP2: immunodeficiency 81 (OMIM:619374, 1/1)
- LAT: severe combined immunodeficiency due to LAT deficiency (OMIM:617514)
- IGLL1 (immunoglobulin lambda like polypeptide 1): Autosomal non-syndromic agammaglobulinemia (ORPHA:33110, very frequent)
- IRF7 (interferon regulatory factor 7): immunodeficiency 39 (OMIM:616345)
- RAG2: Omenn syndrome (OMIM:603554, 1/1)
- IL21R: cryptosporidiosis-chronic cholangitis-liver disease syndrome (OMIM:615207)
- CYBB: granulomatous disease, chronic, X-linked (OMIM:306400)
- SKIC2: trichohepatoenteric syndrome 2 (OMIM:614602, 3/6); Trichohepatoenteric syndrome (ORPHA:84064, very frequent)
- NFE2L2: immunodeficiency, developmental delay, and hypohomocysteinemia (OMIM:617744)
- TBK1: Herpes simplex virus encephalitis (ORPHA:1930, occasional)
- BCR: Distal 22q11.2 microdeletion syndrome (ORPHA:261330, occasional)
- SH2D1A: X-linked lymphoproliferative disease due to SH2D1A deficiency (OMIM:308240)
- IKBKB: severe combined immunodeficiency due to IKK2 deficiency (OMIM:615592)
- PSTPIP1: hyperzincemia with functional zinc depletion (OMIM:601979)
- IL2RA: immunodeficiency due to CD25 deficiency (OMIM:606367)
- LRRC8A: Autosomal non-syndromic agammaglobulinemia (ORPHA:33110, very frequent)
- LCK (LCK proto-oncogene, Src family tyrosine kinase): severe combined immunodeficiency due to LCK deficiency (OMIM:615758, 1/1)
- CD79B (CD79b molecule): Autosomal non-syndromic agammaglobulinemia (ORPHA:33110, very frequent)
- MAN2B1: Alpha-mannosidosis, infantile form (ORPHA:309282, very frequent); Alpha-mannosidosis, adult form (ORPHA:309288, occasional)
- RNF31: immunodeficiency 115 with autoinflammation (OMIM:620632, 2/2)
- GATA2: monocytopenia with susceptibility to infections (OMIM:614172, 1/1)
- SIK3: spondyloepimetaphyseal dysplasia, Krakow type (OMIM:618162, 2/2)
- RNF168: RIDDLE syndrome (OMIM:611943); RIDDLE syndrome (ORPHA:420741, very frequent)
- TNFRSF4: combined immunodeficiency due to OX40 deficiency (OMIM:615593)
- CHD1 (chromodomain helicase DNA binding protein 1): Pilarowski-Bjornsson syndrome (OMIM:617682, 2/5); Intellectual disability-autism-speech apraxia-craniofacial dysmorphism syndrome (ORPHA:529965, occasional)
- LAMTOR2 (late endosomal/lysosomal adaptor, MAPK and MTOR activator 2): Primary immunodeficiency syndrome due to P14/LAMTOR2 deficiency (ORPHA:90023, very frequent); primary immunodeficiency syndrome due to p14 deficiency (OMIM:610798)
- UFD1: 22q11.2 deletion syndrome (ORPHA:567, very frequent)
- FOXN1: T-B+NK+ severe combined immunodeficiency due to FOXN1 deficiency (ORPHA:169095, very frequent)
- BTK: X-linked agammaglobulinemia (ORPHA:47, very frequent)
- CTBP1: Wolf-Hirschhorn syndrome (OMIM:194190, 69%)
- TFRC: TFRC-related combined immunodeficiency (OMIM:616740)
- IRAK4: immunodeficiency 67 (OMIM:607676); Transient predisposition to invasive pyogenic bacterial infection (ORPHA:70592, very frequent)
- CDH23: Cushing disease (ORPHA:96253, frequent)
- POLE: facial dysmorphism-immunodeficiency-livedo-short stature syndrome (OMIM:615139, 12/14); intrauterine growth retardation, metaphyseal dysplasia, adrenal hypoplasia congenita, genital anomalies, and immunodeficiency (OMIM:618336)
- UHRF1: ICF syndrome (ORPHA:2268, very frequent)
- RAG1: Omenn syndrome (OMIM:603554, 1/1); Atypical/leaky severe combined immunodeficiency due to partial RAG defect (ORPHA:231154, very frequent)
- DCLRE1C: Omenn syndrome (OMIM:603554, 1/1)
- CD28: Sézary syndrome (ORPHA:3162, frequent)
- WAS: Wiskott-Aldrich syndrome (ORPHA:906, very frequent)
- PRPS1: Arts syndrome (OMIM:301835)
- ARPC5: immunodeficiency 113 with autoimmunity and autoinflammation (OMIM:620565, 2/2)
- XRCC4: short stature, microcephaly, and endocrine dysfunction (OMIM:616541)
- POGZ: intellectual disability-microcephaly-strabismus-behavioral abnormalities syndrome (OMIM:616364, 1/5)
- DNAJC21: Shwachman-Diamond syndrome (ORPHA:811, very rare)
- CDCA7 (cell division cycle associated 7): ICF syndrome (ORPHA:2268, very frequent)
- ATM: Ataxia-telangiectasia (ORPHA:100, very frequent)
- ISG15: Mendelian susceptibility to mycobacterial diseases due to complete ISG15 deficiency (OMIM:616126)
- NCF1: granulomatous disease, chronic, autosomal recessive, cytochrome b-positive, type 1 (OMIM:233700)
- JMJD1C: 22q11.2 deletion syndrome (ORPHA:567, very frequent)
- UNC93B1: Herpes simplex virus encephalitis (ORPHA:1930, occasional)
- PARN: Hoyeraal-Hreidarsson syndrome (ORPHA:3322, very frequent)
- FGFRL1: Wolf-Hirschhorn syndrome (OMIM:194190, 69%)
- ICOS: immunodeficiency, common variable, 1 (OMIM:607594)
- LYST: Chédiak-Higashi syndrome (ORPHA:167, frequent); Attenuated Chédiak-Higashi syndrome (ORPHA:352723, very frequent)
- MCM10: immunodeficiency 80 with or without congenital cardiomyopathy (OMIM:619313, 1/1)
- BCL10: immunodeficiency 37 (OMIM:616098)
- IKZF2: immunodysregulation with variable immunodeficiency and autoimmunity (OMIM:621233, 2/2)
- USP48 (ubiquitin specific peptidase 48): Cushing disease (ORPHA:96253, frequent)
- AICDA: hyper-IgM syndrome type 2 (OMIM:605258)
- TICAM1: Herpes simplex virus encephalitis (ORPHA:1930, occasional)
- BLNK: Autosomal non-syndromic agammaglobulinemia (ORPHA:33110, very frequent)
- AK2: reticular dysgenesis (OMIM:267500, 2/2)
- TLR3: Herpes simplex virus encephalitis (ORPHA:1930, occasional)
- STIM1 (stromal interaction molecule 1): combined immunodeficiency due to STIM1 deficiency (OMIM:612783, 3/3)
- MAPK1: Distal 22q11.2 microdeletion syndrome (ORPHA:261330, occasional)
- CARD11: severe combined immunodeficiency due to CARD11 deficiency (OMIM:615206, 1/1)
- RREB1: 22q11.2 deletion syndrome (ORPHA:567, very frequent)
- IRF8: Mendelian susceptibility to mycobacterial diseases due to partial IRF8 deficiency (OMIM:614893); immunodeficiency 32B (OMIM:226990)
- TBX1: 22q11.2 deletion syndrome (ORPHA:567, very frequent)
- PTCRA: immunodeficiency 126, susceptibility to (OMIM:620931, 1/1)
- CRKL: Distal 22q11.2 microdeletion syndrome (ORPHA:261330, occasional)
- IL12B: Mendelian susceptibility to mycobacterial diseases due to complete IL12B deficiency (OMIM:614890)
- IL2RB: immunodeficiency 63 with lymphoproliferation and autoimmunity (OMIM:618495)
- ORAI1: combined immunodeficiency due to ORAI1 deficiency (OMIM:612782)
- CUL4B: X-linked intellectual disability, Cabezas type (ORPHA:85293, occasional)
- USP8 (ubiquitin specific peptidase 8): Cushing disease (ORPHA:96253, frequent)

Genes in whose patients this phenotype was looked for and not seen (6):
- CACHD1 (cache domain containing 1): Davis-Wells syndrome (OMIM:621566, 0/4)
- CACNA1C (calcium voltage-gated channel subunit alpha1 C): long QT syndrome 8 (OMIM:618447, 0/7)
- MLPH (melanophilin): Griscelli syndrome type 3 (OMIM:609227, 0/2)
- RMRP : Metaphyseal Dysplasia without Hypotrichosis (OMIM:250460, 0/2)
- SEL1L (SEL1L adaptor subunit of SYVN1 ubiquitin ligase): progressive ataxia absent speech neurodevelopmental disorder with poor growth and dysmorphic facies (OMIM:621067, 0/2)
- TBK1 : autoinflammation with arthritis and vasculitis (OMIM:620880, 0/4)

Further genes annotated to more specific terms (45):
- ACP5 (acid phosphatase 5, tartrate resistant)
- ADA (adenosine deaminase)
- BCL11B (BCL11 transcription factor B)
- BUB1B (BUB1 mitotic checkpoint serine/threonine kinase B)
- CD19 (CD19 molecule)
- CD3D (CD3 delta subunit of T-cell receptor complex)
- CHD7 (chromodomain helicase DNA binding protein 7)
- CR2 (complement C3d receptor 2)
- CREBBP (CREB binding lysine acetyltransferase)
- CTC1 (CST telomere replication complex component 1)
- DIAPH1 (diaphanous related formin 1)
- DOCK2 (dedicator of cytokinesis 2)
- EP300 (EP300 lysine acetyltransferase)
- EXTL3 (exostosin like glycosyltransferase 3)
- FRAS1 (Fraser extracellular matrix complex subunit 1)
- ICOSLG (inducible T cell costimulator ligand)
- IKZF1 (IKAROS family zinc finger 1)
- IL2RG (interleukin 2 receptor subunit gamma)
- IL7R (interleukin 7 receptor)
- IRF2BP2 (interferon regulatory factor 2 binding protein 2)
- JAK3 (Janus kinase 3)
- KNSTRN (kinetochore localized astrin (SPAG5) binding protein)
- MGAT2 (alpha-1,6-mannosyl-glycoprotein 2-beta-N-acetylglucosaminyltransferase)
- MS4A1 (membrane spanning 4-domains A1)
- MTHFD1 (methylenetetrahydrofolate dehydrogenase, cyclohydrolase and formyltetrahydrofolate synthetase 1)
- NFKB1 (nuclear factor kappa B subunit 1)
- NFKB2 (nuclear factor kappa B subunit 2)
- NHP2 (NHP2 ribonucleoprotein)
- NOP10 (NOP10 ribonucleoprotein)
- NPM1 (nucleophosmin 1)
- NUDCD3 (NudC domain containing 3)
- PNP (purine nucleoside phosphorylase)
- POLD3 (DNA polymerase delta 3, accessory subunit)
- PRKDC (protein kinase, DNA-activated, catalytic subunit)
- PSMB10 (proteasome 20S subunit beta 10)
- PTEN (phosphatase and tensin homolog)
- RMRP (RNA component of mitochondrial RNA processing endoribonuclease)
- SMARCAL1 (SNF2 related chromatin remodeling annealing helicase 1)
- SPINK5 (serine peptidase inhibitor Kazal type 5)
- TBCE (tubulin folding cofactor E)
- TNFRSF13B (TNF receptor superfamily member 13B)
- TNFRSF13C (TNF receptor superfamily member 13C)
- TYMS (thymidylate synthetase)
- USB1 (U6 snRNA biogenesis phosphodiesterase 1)
- WRAP53 (WD repeat containing antisense to TP53)

Identifier: HP:0002721
Synonyms: Decreased immune function; Immune deficiency
Parent terms: is a Abnormality of immune system physiology
Child terms with annotated genes: Humoral immunodeficiency (4); Cellular immunodeficiency (37); Combined immunodeficiency (45)
